negative regulation of collagen biosynthetic process (GO:0032966)
Rattus norvegicus, miEAA, GO Annotations indirect mature

microRNAs (6):
rno-miR-200a-5p rno-miR-200b-5p rno-miR-200c-5p rno-miR-27a-5p rno-miR-34a-3p rno-miR-34a-5p
